Relations of Homo sapiens FUNDC2P2 in curated interaction databases, through Pathway Commons

FUNDC2P2 interacts with FUNDC1 (BioGRID) [PMID 33961781]; FUNDC2 (BioGRID) [PMID 33961781].